adenylate cyclase-inhibiting G protein-coupled acetylcholine receptor signaling pathway (GO:0007197)
Mus musculus, miEAA, GO Annotations indirect mature

microRNAs (5):
mmu-miR-466l-5p, mmu-miR-466k, mmu-miR-466i-5p, mmu-miR-466d-5p, mmu-miR-339-3p
